mammary gland development
Macaca mulatta, Gene Ontology annotations

The process whose specific outcome is the progression of the mammary gland over time, from its formation to the mature structure. The mammary gland is a large compound sebaceous gland that in female mammals is modified to secrete milk. Its development starts with the formation of the mammary line and ends as the mature gland cycles between nursing and weaning stages.

Identifier: GO:0030879
Parent terms: is a gland development
Child terms with annotated genes: lactation (8); mammary gland morphogenesis (6); mammary gland epithelium development (14); mammary gland lobule development (3)
Aspect: biological process
Evidence codes: IBA biological aspect of ancestor; IEA electronic annotation

Genes annotated directly (1):
- PRL (prolactin): involved in, IBA

Genes annotated directly: involved in, IEA (5):
TBX3, SOX9, ARHGAP35, NOTCH4, ERBB4

Further genes annotated to more specific terms (21):
- A0A1D5QGH4
- CSMD1 (CUB and Sushi multiple domains 1)
- CSN2 (casein beta)
- CSN3 (casein kappa)
- ELF3 (E74 like ETS transcription factor 3)
- EPHA2 (EPH receptor A2)
- FOXB1 (forkhead box B1)
- GPAT4 (glycerol-3-phosphate acyltransferase 4)
- ID2 (inhibitor of DNA binding 2)
- IRF6 (interferon regulatory factor 6)
- LATS1 (large tumor suppressor kinase 1)
- NFKB1 (nuclear factor kappa B subunit 1)
- OXTR (oxytocin receptor)
- PERP (p53 apoptosis effector related to PMP22)
- SRC (SRC proto-oncogene, non-receptor tyrosine kinase)
- WNT2 (Wnt family member 2)
- WNT3 (Wnt family member 3)
- WNT4 (Wnt family member 4)
- WNT7B (Wnt family member 7B)
- ZBTB7B (zinc finger and BTB domain containing 7B)
- ZNF703 (zinc finger protein 703)
